# O39474

Organism: Homo sapiens
Source: Harmonizome dataset Virus MINT Protein-Viral Protein Interactions
Set type: viral protein
Association: protein-viral protein associations from curated protein interaction studies
Measurement: association by literature curation

viral protein derived from Hepatitis C virus (Virus MINT)

Genes (8):
LCK FKBP8 GRB2 FYN FKBP5 RAF1 LYN HCK
